GO term: C-type glycerophospholipase activity
Species: Mus musculus
Database: Gene Ontology annotations
Description: A glycerophospholipase activity that cleaves the first phosphodiester bond between the phosphate and glycerol, producing a mono- or a diacylglycerol, depending on whether the substrate is a lysoglycerophospholipid or a glycerophospholipid.
Identifier: GO:0004629
Synonyms: C-type phospholipase activity; phospholipase C activity
Parent terms: is a glycerophospholipase activity; is a phosphoric diester hydrolase activity
Child terms with annotated genes: phosphatidylinositol-4,5-bisphosphate phospholipase C activity (19); phosphatidylcholine phospholipase C activity (5); phosphatidylinositol phospholipase C activity (6); lysophospholipase C activity (3); GPI anchor phospholipase C activity (3)
Aspect: molecular function
Evidence codes: IDA direct assay; IEA electronic annotation; IMP mutant phenotype; ISO sequence orthology; ISS sequence or structural similarity; TAS traceable author statement

Genes annotated directly (9):
- Gdpd2 (glycerophosphodiester phosphodiesterase domain containing 2): enables, IEA; ISO
- Plcb2 (phospholipase C, beta 2): enables, IEA; ISO
- Plcd1 (phospholipase C, delta 1): enables, IDA PMID:23892088; IEA
- Plcd4 (phospholipase C, delta 4): enables, TAS PMID:2033248; IEA
- Plce1 (phospholipase C, epsilon 1): enables, ISS; IEA; ISO
- Plcg1 (phospholipase C, gamma 1): enables, IMP PMID:28004780; ISS; ISO; ISO (occurs in plasma membrane) PMID:20510673
- Plcg2 (phospholipase C, gamma 2): enables, TAS PMID:11744703
- Plch2 (phospholipase C, eta 2): enables, IDA (occurs in brain) PMID:15899900; IEA
- Plcz1 (phospholipase C, zeta 1): enables, IDA PMID:12117804

Further genes annotated to more specific terms (16):
Plch1, Sgms1, Plcb1, Plcd3, Phospho1, Plcb3, Sgms2, Gdpd4, Ccl5, Ccr1, Plcl1, Smpd1, Plcl2, Gdpd5, Plcb4, Ccr1l1
